# PMC7071724-13287 2020 1622 MOESM1 ESM.xls-up Diff Vs Undiff-Unnamed 20

Organism: Homo sapiens
Source: Enrichr library Rummagene signatures
Set type: gene sets mined from supplementary tables of open-access papers
Resource: https://rummagene.com/

Labelled up (9):
- ARHGEF38 (Rho guanine nucleotide exchange factor 38)
- CLCN7 (Cl-/H+ antiporter 7)
- DIPK1B (divergent protein kinase domain 1B)
- DNPEP (aspartyl aminopeptidase)
- FABP4 (fatty acid binding protein 4)
- FABP9 (fatty acid binding protein 9)
- HFM1 (helicase for meiosis 1)
- PAX2 (paired box 2)
- PMP2 (peripheral myelin protein 2)

Study: PMC7071724
